# ZNF502 (zinc finger protein 502)

Organism: Homo sapiens
Source: GTRD 20.06
Method: at least one ChIP-seq meta-cluster of the factor in the promoter, -1000 to +100 bp from the transcription start site

Bound genes (42):
UNC13A, FAM228B, PHLDA3, FGD4, ENSG00000269939, ERGIC3, CACUL1, EPCIP-AS1, SUCO, GTPBP3, PAPSS1, SHISA8, PLEKHH2, ENSG00000230021, ENSG00000263963, HEY1, RNF19A, ARK2C, ENSG00000233825, ENSG00000188280, TSNAX, DR1, RNVU1-15, EPC1-AS1, NOP56,
IRGQ, AL591719.2, PAXBP1, PFN4, LOC105372266, AC004542.2, CITED1, SDF2, ENSG00000276087, ANO8, SUPT6H, ZNF461, MTCO3P12, MTND5P11, DAND5, ZNF221, ENSG00000223745
